# Ruffle

Organism: Homo sapiens
Source: Harmonizome dataset COMPARTMENTS Curated Protein Localization Evidence Scores 2025
Set type: cellular component
Association: protein-cellular component associations by integrating evidence from manual literature curation
Measurement: association by literature curation

Projection at the leading edge of a crawling cell; the protrusions are supported by a microfilament meshwork. (Gene Ontology, GO_0001726)

Genes (120):
BCAR1, C2CD5, PKN1, FERMT1, S100A6, WWC1, PTK6, MTMR14, FBXL15, SNTG1, EPS8L2, RNASE1, PSD4, FAM107A, CLASP2, TMEM87A, DLC1, FSCN1, S100B, EPS8L1, PPP1R9B, SNX9, IFIT5, ARF6, ARF4,
LIMA1, NF2, NME1, PLEKHA1, MACF1, PODXL, SNX5, MYO6, MTSS1, ACAP2, SH3YL1, KCNN4, MYH9, S100A11, PIP5K1A, RIGI, MYADM, ITGB3, MYO5A, ASAP3, EEF1A1, CARMIL2, EZR, ACTN1, SPATA13,
MTM1, MTSS2, ITGAV, VIL1, ARHGEF2, GLMN, IQGAP1, AMOT, INPP5J, INPP5K, KANK1, KIF18A, RPS3, NHERF1, CD2AP, BAIAP2, PROC, BMX, TOX4, FGD3, PLEK, FGD1, FGD2, PACSIN1, JCAD,
CDK6, ARFIP2, HIP1R, MKLN1, ARHGAP18, FGD6, FGD4, FGD5, TPM1, DBNL, ITGB1BP1, CTTN, PSD2, APPL2, APPL1, RINL, PLCG2, ITGB1, ROCK1, PDPN, CYFIP1, EPS8, KNSTRN, EGFR, PLCG1,
PSD3, TESC, AKT2, NME2, ALS2, SH3BGRL3, ITGA5, TRPV4, FSCN3, AIF1, COBL, EPS8L3, LAYN, ABCA7, PLEKHO1, TIRAP, NCKAP1, MYO9B, TLN1, PLA2G4F

Link: http://amigo.geneontology.org/amigo/term/GO:0001726
